microRNA set: GCAAACC
Species: Gallus gallus
Database: miEAA, miRBase Seed family mature

microRNAs (1):
- gga-miR-1555-5p
